Organism: Homo sapiens
Source: Enrichr library Transcription Factor PPIs
Set type: proteins that physically interact with the named protein or belong to its complex

Genes (126):
- BCR (BCR activator of RhoGEF and GTPase)
- SMARCA4 (SWI/SNF related BAF chromatin remodeling complex subunit ATPase 4)
- UBXN1 (UBX domain protein 1)
- TP53 (tumor protein p53)
- HDAC4 (histone deacetylase 4)
- STAT3 (signal transducer and activator of transcription 3)
- NCOA1 (nuclear receptor coactivator 1)
- PRKCE (protein kinase C epsilon)
- RAD23B (RAD23 nucleotide excision repair protein B)
- EGLN2 (egl-9 family hypoxia inducible factor 2)
- FOXA2 (forkhead box A2)
- RBX1 (ring-box 1)
- HIF3A (hypoxia inducible factor 3 subunit alpha)
- STUB1 (STIP1 homology and U-box containing protein 1)
- HDAC9 (histone deacetylase 9)
- COMMD1 (copper metabolism domain containing 1)
- BMAL1 (basic helix-loop-helix ARNT like 1)
- NCOA2 (nuclear receptor coactivator 2)
- BCL2 (BCL2 apoptosis regulator)
- FAF1 (Fas associated factor 1)
- RBFOX3 (RNA binding fox-1 homolog 3)
- NSFL1C (NSFL1 cofactor)
- FAF2 (Fas associated factor family member 2)
- APEX1 (apurinic/apyrimidinic endodeoxyribonuclease 1)
- MYC (MYC proto-oncogene, bHLH transcription factor)
- CAPN1 (calpain 1)
- COPS3 (COP9 signalosome subunit 3)
- EP300 (EP300 lysine acetyltransferase)
- SHC1 (SHC adaptor protein 1)
- RUNX2 (RUNX family transcription factor 2)
- SUMO1 (small ubiquitin like modifier 1)
- ELOC (elongin C)
- MTOR (mechanistic target of rapamycin kinase)
- NR4A1 (nuclear receptor subfamily 4 group A member 1)
- FBXW7 (F-box and WD repeat domain containing 7)
- BANP (BTG3 associated nuclear protein)
- CDC34 (cell division cycle 34, ubiquitin conjugating enzyme)
- F12 (coagulation factor XII)
- MAFK (MAF bZIP transcription factor K)
- CREBBP (CREB binding lysine acetyltransferase)
- HSPA4 (heat shock protein family A (Hsp70) member 4)
- EGLN1 (egl-9 family hypoxia inducible factor 1)
- SSX4 (SSX family member 4)
- PTGES3 (prostaglandin E synthase 3)
- SAT1 (spermidine/spermine N1-acetyltransferase 1)
- ELOB (elongin B)
- VHL (von Hippel-Lindau tumor suppressor)
- MAPK3 (mitogen-activated protein kinase 3)
- CSNK2A1 (casein kinase 2 alpha 1)
- BHLHE41 (basic helix-loop-helix family member e41)
- HDAC5 (histone deacetylase 5)
- PGK1 (phosphoglycerate kinase 1)
- RORC (RAR related orphan receptor C)
- PSMA7 (proteasome 20S subunit alpha 7)
- RUVBL2 (RuvB like AAA ATPase 2)
- HDAC6 (histone deacetylase 6)
- PKM (pyruvate kinase M1/2)
- EPAS1 (endothelial PAS domain protein 1)
- TSGA10 (testis specific 10)
- PARP1 (poly(ADP-ribose) polymerase 1)
- CDKN2A (cyclin dependent kinase inhibitor 2A)
- HSP90AB1 (heat shock protein 90 alpha family class B member 1)
- UBC (ubiquitin C)
- UBXN7 (UBX domain protein 7)
- RWDD3 (RWD domain containing 3)
- ARNT2 (aryl hydrocarbon receptor nuclear translocator 2)
- PCGF2 (polycomb group ring finger 2)
- MAFG (MAF bZIP transcription factor G)
- MDM2 (MDM2 proto-oncogene)
- HIF1AN (hypoxia inducible factor 1 subunit alpha inhibitor)
- DNAJB1 (DnaJ heat shock protein family (Hsp40) member B1)
- PSMC3 (proteasome 26S subunit, ATPase 3)
- PIAS4 (protein inhibitor of activated STAT 4)
- NDN (necdin, MAGE family member)
- EGLN3 (egl-9 family hypoxia inducible factor 3)
- SP1 (Sp1 transcription factor)
- ARNT (aryl hydrocarbon receptor nuclear translocator)
- USP19 (ubiquitin specific peptidase 19)
- HDAC7 (histone deacetylase 7)
- RACK1 (receptor for activated C kinase 1)
- RPTOR (regulatory associated protein of MTOR complex 1)
- MAPK1 (mitogen-activated protein kinase 1)
- SEPTIN9 (septin 9)
- MCM3 (minichromosome maintenance complex component 3)
- HDAC3 (histone deacetylase 3)
- DAP3 (death associated protein 3)
- MVP (major vault protein)
- SSX4B (SSX family member 4B)
- FOXO3 (forkhead box O3)
- KAT2B (lysine acetyltransferase 2B)
- PLK3 (polo like kinase 3)
- ATM (ATM serine/threonine kinase)
- CUL2 (cullin 2)
- TLX3 (T cell leukemia homeobox 3)
- NAA10 (N-alpha-acetyltransferase 10, NatA catalytic subunit)
- VHLL (VHL like)
- HDAC1 (histone deacetylase 1)
- SRC (SRC proto-oncogene, non-receptor tyrosine kinase)
- AR (androgen receptor)
- MTA1 (metastasis associated 1)
- OS9 (OS9 endoplasmic reticulum lectin)
- NAA11 (N-alpha-acetyltransferase 11, NatA catalytic subunit)
- ESR1 (estrogen receptor 1)
- DCUN1D1 (defective in cullin neddylation 1 domain containing 1)
- HDAC2 (histone deacetylase 2)
- CITED2 (Cbp/p300 interacting transactivator with ED-rich tail 2)
- SAT2 (spermidine/spermine N1-acetyltransferase family member 2)
- UBE2D1 (ubiquitin conjugating enzyme E2 D1)
- SMARCA2 (SWI/SNF related BAF chromatin remodeling complex subunit ATPase 2)
- RELA (RELA proto-oncogene, NF-kB subunit)
- USP20 (ubiquitin specific peptidase 20)
- PER1 (period circadian regulator 1)
- BRCA1 (BRCA1 DNA repair associated)
- VCP (valosin containing protein)
- HSP90AA1 (heat shock protein 90 alpha family class A member 1)
- ZNF197 (zinc finger protein 197)
- CTNNB1 (catenin beta 1)
- KDM3A (lysine demethylase 3A)
- MCM7 (minichromosome maintenance complex component 7)
- MAX (MYC associated transcriptional regulator X)
- NEDD8 (NEDD8 ubiquitin like modifier)
- CSNK1D (casein kinase 1 delta)
- COPS5 (COP9 signalosome subunit 5)
- SUMO2 (small ubiquitin like modifier 2)
- SMAD3 (SMAD family member 3)
- JUN (Jun proto-oncogene, AP-1 transcription factor subunit)

Gene set: HIF1A
